Organism: Homo sapiens
Source: Enrichr library Rummagene kinases
Set type: gene sets mined from supplementary tables of open-access papers
Resource: https://rummagene.com/

Genes (50):
- ANXA4 (annexin A4)
- BEST1 (bestrophin 1)
- BMP2K (BMP2 inducible kinase)
- CCNF (cyclin F)
- CLDN16 (claudin 16)
- COQ3 (coenzyme Q3, methyltransferase)
- CPOX (coproporphyrinogen oxidase)
- CTH (cystathionine gamma-lyase)
- DDIT4 (DNA damage inducible transcript 4)
- DDT (D-dopachrome tautomerase)
- DDTL (D-dopachrome tautomerase like)
- DHX58 (DExH-box helicase 58)
- DRAXIN (dorsal inhibitory axon guidance protein)
- EEF2 (eukaryotic translation elongation factor 2)
- FARP1 (FERM, ARH/RhoGEF and pleckstrin domain protein 1)
- GATA1 (GATA binding protein 1)
- GOT2 (glutamic-oxaloacetic transaminase 2)
- HBEGF (heparin binding EGF like growth factor)
- IDE (insulin degrading enzyme)
- IL16 (interleukin 16)
- KLF4 (KLF transcription factor 4)
- KLF6 (KLF transcription factor 6)
- MAGEA1 (MAGE family member A1)
- MAGEA10 (MAGE family member A10)
- MAGEA11 (MAGE family member A11)
- MAGEA12 (MAGE family member A12)
- MAGEA2 (MAGE family member A2)
- MAGEA2B (MAGE family member A2B)
- MAGEA3 (MAGE family member A3)
- MAGEA4 (MAGE family member A4)
- MAGEA6 (MAGE family member A6)
- MAGEA8 (MAGE family member A8)
- MAGEA9 (MAGE family member A9)
- MAGEA9B (MAGE family member A9B)
- MEF2A (myocyte enhancer factor 2A)
- MICOS10-NBL1 (MICOS10-NBL1 readthrough)
- MID1IP1 (MID1 interacting protein 1)
- NBL1 (NBL1, DAN family BMP antagonist)
- OR13C3 (olfactory receptor family 13 subfamily C member 3)
- PARP2 (poly(ADP-ribose) polymerase 2)
- PCLO (piccolo presynaptic cytomatrix protein)
- RAC1 (Rac family small GTPase 1)
- RAD52 (RAD52 DNA repair protein)
- RNASEH2A (ribonuclease H2 subunit A)
- SDC4 (syndecan 4)
- SOAT2 (sterol O-acyltransferase 2)
- TENT4A (terminal nucleotidyltransferase 4A)
- TOMM70 (translocase of outer mitochondrial membrane 70)
- TRAF1 (TNF receptor associated factor 1)
- TSHB (thyroid stimulating hormone subunit beta)

Set: PMC7300082-41598 2020 66556 MOESM11 ESM.xlsx-Supplementary Table 10-MAP2K3 MAP2K3
Study: PMC7300082
